Townes-Brocks syndrome
Homo sapiens, Orphanet rare diseases and associated genes

A rare genetic disorder characterized by the triad of imperforate anus, dysplastic ears often associated with sensorineural and/or conductive hearing impairment, and thumb malformations. These features are often associated with other signs mainly affecting the kidneys and heart.

Identifier: ORPHA:857
Parent terms: is a Syndromic anorectal malformation; is a Syndrome with limb duplication, polydactyly, syndactyly, and/or hyperphalangy; is a Multiple congenital anomalies/dysmorphic syndrome without intellectual disability; is a Rare syndromic genetic deafness; is a Genetic multiple congenital anomalies/dysmorphic syndrome without intellectual disability

Associated genes (2):
- DACT1 (dishevelled binding antagonist of beta catenin 1): disease-causing germline mutation(s), PMID:28054444
- SALL1 (spalt like transcription factor 1): disease-causing germline mutation(s) (loss of function), PMID:20301618
